Inositol Metabolism
Homo sapiens, PathWhiz, Enrichment Map gene sets

Identifier: PW088478

Genes (17):
- age-1
- C54E4.5
- cct-3
- CELE_F28C6.8
- egl-8
- gpap-1
- inos-1
- inpp-4b
- ipmk-1
- ippk-1
- lfe-2
- TRARG1 (trafficking regulator of GLUT4 (SLC2A4) 1 (gene/pseudogene))
- ttx-7
- unc-26
- vacl-14
- vps-15
- vps-34
